phosphatidylinositol phosphate 5-phosphatase activity (GO:0034595)
Mus musculus, miEAA, GO Annotations indirect mature

microRNAs (8):
mmu-let-7b-5p, mmu-miR-129-5p, mmu-miR-149-5p, mmu-miR-15a-5p, mmu-miR-26a-5p, mmu-miR-297a-5p, mmu-miR-340-5p, mmu-miR-5101
